# activin responsive factor complex (GO:0032444)

Organism: Rattus norvegicus
Source: miEAA, GO Annotations indirect mature

microRNAs (2):
rno-miR-146a-5p, rno-miR-29a-3p
